Organism: Saccharomyces cerevisiae S288C
Source: Gene Ontology annotations
Aspect: molecular function
Evidence codes: EXP inferred from experiment; IBA biological aspect of ancestor; IDA direct assay; IEA electronic annotation

Genes annotated directly (3):
- ERV1: enables, IDA PMID:10899311; EXP PMID:12654008; IEA; IBA
- ERO1 (ER oxidoreductin): enables, EXP PMID:10982384; EXP PMID:17448992; IEA
- ERV2: enables, EXP PMID:11313344; IDA (part of regulation of protein folding in endoplasmic reticulum; occurs in endoplasmic reticulum membrane; has input PDI1) PMID:11584268; IEA; IBA

GO term: flavin-dependent sulfhydryl oxidase activity
Catalysis of the reaction: [protein]-dithiol + O2 = [protein]-disulfide + H2O2 using FAD as a cofactor, leading to formation of disulfide bridges in proteins.
Identifier: GO:0016971
Synonyms: flavin-linked sulfhydryl oxidase activity
Parent terms: is a protein-disulfide reductase activity; is a thiol oxidase activity
